retina layer formation
Mus musculus, Gene Ontology annotations

The process in which the vertebrate retina is organized into three laminae: the outer nuclear layer (ONL), which contains photoreceptor nuclei; the inner nuclear layer (INL), which contains amacrine, bipolar and horizontal cells; and the retinal ganglion cell (RGC) layer. Between the inner and outer nuclear layers, the outer plexiform layer (OPL) contains connections between the photoreceptors and bipolar and horizontal cells. The inner plexiform layer (IPL) is positioned between the INL and the ganglion cell layer and contains the dendrites of RGCs and processes of bipolar and amacrine cells. Spanning all layers of the retina are the radially oriented Mueller glia.

Identifier: GO:0010842
Synonyms: retinal lamination; retinal layer formation
Parent terms: is a anatomical structure formation involved in morphogenesis; part of neural retina development; part of retina morphogenesis in camera-type eye
Aspect: biological process
Evidence codes: IBA biological aspect of ancestor; IEA electronic annotation; IEP expression pattern; IGI genetic interaction; IMP mutant phenotype; ISO sequence orthology; ISS sequence or structural similarity

Genes annotated directly (25):
- Foxn4 (forkhead box N4): involved in, IMP PMID:15363391
- Ndp (Norrie disease (pseudoglioma) (human)): acts upstream of or within, IMP PMID:29654250
- Ptprm (protein tyrosine phosphatase receptor type M): involved in, ISS; IEA; ISO
- Ptf1a (pancreas specific transcription factor, 1a): involved in, IMP PMID:17075007
- Dscam (DS cell adhesion molecule): involved in, ISS
- Sdk1 (sidekick cell adhesion molecule 1): involved in, ISS
- Fat3 (FAT atypical cadherin 3): acts upstream of or within, IGI with Fjx1 (results in formation of retina inner plexiform layer) PMID:21903076
- Irx6 (Iroquois homeobox 6): acts upstream of or within, IMP PMID:23172916
- Large1 (LARGE xylosyl- and glucuronyltransferase 1): acts upstream of or within, IMP PMID:16111892
- Hipk2 (homeodomain interacting protein kinase 2): involved in, IMP PMID:20579985
- Tfap2b (transcription factor AP-2 beta): involved in, IEA
- Calb1 (calbindin 1): involved in, IEP PMID:10741426
- Lhx1 (LIM homeobox protein 1): involved in, IEP PMID:10741426; IMP PMID:18094249
- Rdh13 (retinol dehydrogenase 13 (all-trans and 9-cis)): acts upstream of or within, IMP PMID:22605914 | involved in, IBA
- Hipk1 (homeodomain interacting protein kinase 1): involved in, IMP PMID:20579985
- Megf11 (multiple EGF-like-domains 11): involved in, IMP PMID:22407321
- Tspan12 (tetraspanin 12): involved in, IMP PMID:19837033
- Prom1 (prominin 1): involved in, IMP PMID:19228982
- Arl6 (ADP-ribosylation factor-like 6): acts upstream of or within, IMP PMID:20333246; IMP (occurs in retina) PMID:22139371
- Fjx1 (four jointed box 1): acts upstream of or within, IGI with Fat3 (results in formation of retina inner plexiform layer) PMID:21903076
- Slc1a1 (solute carrier family 1 (neuronal/epithelial high affinity glutamate transporter, system Xag), member 1): acts upstream of or within, IMP PMID:19766171 | involved in, IMP PMID:29677370
- Rs1 (retinoschisis (X-linked, juvenile) 1 (human)): acts upstream of or within, IMP (results in formation of retina layer) PMID:11983912; IMP (results in formation of retina layer) PMID:15326152 | involved in, IBA
- Atp8a2 (ATPase, aminophospholipid transporter-like, class I, type 8A, member 2): involved in, IMP PMID:24413176
- Sdk2 (sidekick cell adhesion molecule 2): involved in, IMP PMID:26287463; ISS
- Crb1 (crumbs family member 1, photoreceptor morphogenesis associated): acts upstream of or within, IMP (part of retina morphogenesis in camera-type eye) PMID:17234588
